GO term: positive regulation of IP-10 production
Species: Macaca mulatta
Database: Gene Ontology annotations
Description: Any process that activates or increases the frequency, rate, or extent of production of IP-10.
Identifier: GO:0071660
Synonyms: positive regulation of chemokine (C-C motif) ligand 10 production; positive regulation of CXCL10 production
Parent terms: is a positive regulation of chemokine production; is a regulation of IP-10 production
Regulates: positively regulates IP-10 production
Aspect: biological process
Evidence codes: IEA electronic annotation

Genes annotated directly (2):
- DHX35 (DEAH-box helicase 35): involved in, IEA
- MAVS (mitochondrial antiviral signaling protein): involved in, IEA
